nodal binding
Xenopus laevis, Gene Ontology annotations

Binding to a nodal protein, a member of the transforming growth factor-beta superfamily.

Identifier: GO:0038100
Parent terms: is a protein binding
Aspect: molecular function
Evidence codes: IPI physical interaction

Genes annotated directly (2):
- cer1.S (cerberus 1, DAN family BMP antagonist S homeolog): enables, IPI with nodal1.L PMID:10067895; IPI with nodal1.L PMID:15466485
- gdf10.L (growth differentiation factor 10 L homeolog): enables, IPI with nodal1.L PMID:12885561
